Organism: Mus musculus
Source: miEAA, GO Annotations indirect mature

microRNAs (5):
- mmu-miR-15a-5p
- mmu-miR-129-5p
- mmu-miR-30e-5p
- mmu-miR-9-5p
- mmu-miR-122-5p

microRNA set: procollagen-proline 4-dioxygenase complex (GO:0016222)
